Phenotype: Micrognathia (part 2 of 3)
Species: Homo sapiens
Database: Human Phenotype Ontology gene annotations
Description: Developmental hypoplasia of the mandible.
Identifier: HP:0000347
Synonyms: Decreased size of lower jaw; Decreased size of mandible; Hypoplasia of lower jaw; Hypoplasia of mandible; Hypoplastic mandible; Hypoplastic mandible condyle
Parent terms: is a Aplasia/Hypoplasia of the mandible
Child terms with annotated genes: Microretrognathia (80); Short mandibular rami (6); Hypoplasia of mandible relative to maxilla (10)

Genes with this phenotype in their diseases, continued:
- GeneID:105259599: Silver-Russell Syndrome 1 (OMIM:180860)
- GHR: Laron syndrome (ORPHA:633, very frequent)
- GINS3: Meier-Gorlin syndrome 9 (OMIM:621512, 3/6)
- GJA1: Oculodentodigital dysplasia (ORPHA:2710, occasional); oculodentodigital dysplasia, autosomal recessive (OMIM:257850, 2/2)
- GJA5: chromosome 1q21.1 deletion syndrome (OMIM:612474, 4/21)
- GJA8 (gap junction protein alpha 8): chromosome 1q21.1 deletion syndrome (OMIM:612474, 4/21)
- GLDN: Fetal akinesia deformation sequence (ORPHA:994, very frequent)
- GLE1: Lethal congenital contracture syndrome type 1 (ORPHA:1486, very frequent); lethal congenital contracture syndrome 1 (OMIM:253310); lethal arthrogryposis-anterior horn cell disease syndrome (OMIM:611890)
- GMNN: Ear-patella-short stature syndrome (ORPHA:2554, very frequent)
- GNA11: Cutis marmorata telangiectatica congenita (ORPHA:1556, occasional)
- GNAI3: Auriculocondylar syndrome (ORPHA:137888, frequent); auriculocondylar syndrome 1 (OMIM:602483, 13/19)
- GNB2: neurodevelopmental disorder with hypotonia and dysmorphic facies (OMIM:619503, 4/13)
- GNPAT: rhizomelic chondrodysplasia punctata type 2 (OMIM:222765)
- GNPTAB: mucolipidosis type II (OMIM:252500, 1/7)
- GOLGA2: developmental delay with hypotonia, myopathy, and brain abnormalities (OMIM:620240, 1/1)
- GON7: Galloway-Mowat syndrome (ORPHA:2065, occasional)
- GP1BB: 22q11.2 deletion syndrome (ORPHA:567, occasional)
- GPC6: autosomal recessive omodysplasia (OMIM:258315); Autosomal recessive omodysplasia (ORPHA:93329, frequent)
- GPKOW: Lethal intrauterine growth restriction-cortical malformation-congenital contractures syndrome (ORPHA:2570, occasional)
- GRB10: Silver-Russell syndrome due to maternal uniparental disomy of chromosome 7 (ORPHA:96182, very frequent)
- GRIP1 (glutamate receptor interacting protein 1): Fraser syndrome 3 (OMIM:617667, 1/1)
- GSC: short stature-auditory canal atresia-mandibular hypoplasia-skeletal anomalies syndrome (OMIM:602471, 4/4)
- GTF2I: Williams syndrome (ORPHA:904, very frequent)
- GTF2IRD1: Williams syndrome (ORPHA:904, very frequent)
- GTF2IRD2: Williams syndrome (ORPHA:904, very frequent)
- GTF3C3 (general transcription factor IIIC subunit 3): neurodevelopmental disorder with dysmorphic facies, brain anomalies, and seizures (OMIM:621201, 1/12)
- H3-3A: Bryant-Li-Bhoj neurodevelopmental syndrome 1 (OMIM:619720, 3/33)
- H4C9: Tessadori-Van Haaften neurodevelopmental syndrome 4 (OMIM:619951, 1/3)
- HACD1: Congenital fiber-type disproportion myopathy (ORPHA:2020, occasional)
- HBA1: Alpha-thalassemia-intellectual disability syndrome linked to chromosome 16 (ORPHA:98791, frequent)
- HBA2: Alpha-thalassemia-intellectual disability syndrome linked to chromosome 16 (ORPHA:98791, frequent)
- HCCS: Microphthalmia with linear skin defects syndrome (ORPHA:2556, frequent)
- HDAC6: X-linked dominant chondrodysplasia, Chassaing-Lacombe type (ORPHA:163966, occasional)
- HDAC8: Wilson-Turner syndrome (ORPHA:3459, very frequent); Cornelia de Lange syndrome (ORPHA:199, very frequent); Cornelia de Lange syndrome 5 (OMIM:300882, 4/5)
- HDAC9: auriculocondylar syndrome 4 (OMIM:620457, 6/10)
- HEATR3: Diamond-Blackfan anemia (ORPHA:124, very rare); Diamond-Blackfan anemia 21 (OMIM:620072, 1/6)
- HECTD4: neurodevelopmental disorder with seizures, spasticity, and complete or partial agenesis of the corpus callosum (OMIM:620250, 1/7)
- HELLS: ICF syndrome (ORPHA:2268, very frequent)
- HIRA: 22q11.2 deletion syndrome (ORPHA:567, occasional)
- HMGA2: 12q14 microdeletion syndrome (ORPHA:94063, occasional); Silver-Russell syndrome due to a point mutation (ORPHA:397590, very frequent)
- HNRNPH2: intellectual developmental disorder, X-linked, syndromic, Bain type (OMIM:300986, 1/6)
- HNRNPR: neurodevelopmental disorder with dysmorphic facies and skeletal and brain abnormalities (OMIM:620073, 3/4)
- HNRNPU: 1q44 microdeletion syndrome (ORPHA:238769, frequent)
- HOXB1: facial paresis, hereditary congenital, 3 (OMIM:614744, 1/2)
- HRAS: Costello syndrome (OMIM:218040)
- HSD17B4: d-bifunctional protein deficiency (OMIM:261515, 1/2)
- HSPG2: Dyssegmental dysplasia, Silverman-Handmaker type (ORPHA:1865, occasional); Schwartz-Jampel syndrome type 1 (OMIM:255800, 3/3); Silverman-Handmaker type dyssegmental dysplasia (OMIM:224410, 1/2); 1 more
- HUWE1: intellectual developmental disorder, X-linked, syndromic, Turner type (OMIM:309590)
- HYAL2: Muggenthaler-Chowdhury-Chioza syndrome (OMIM:621063, 8/12)
- HYLS1: hydrolethalus syndrome 1 (OMIM:236680, 56/56); Hydrolethalus (ORPHA:2189, very frequent)
- HYMAI: Paternal uniparental disomy of chromosome 6 syndrome (ORPHA:96191, very frequent)
- HYOU1: granulocytopenia with immunoglobulin abnormality (OMIM:233600, 1/1)
- IARS2: cataract-growth hormone deficiency-sensory neuropathy-sensorineural hearing loss-skeletal dysplasia syndrome (OMIM:616007, 1/1)
- IDUA: Hurler-Scheie syndrome (OMIM:607015)
- IFT140 (intraflagellar transport 140): short-rib thoracic dysplasia 9 with or without polydactyly (OMIM:266920, 1/1)
- IFT43 (intraflagellar transport 43): short-rib thoracic dysplasia 18 with polydactyly (OMIM:617866, 1/2); cranioectodermal dysplasia 3 (OMIM:614099, 1/2)
- IFT80: Short rib-polydactyly syndrome, Verma-Naumoff type (ORPHA:93271, frequent)
- IGF1: Growth delay due to insulin-like growth factor type 1 deficiency (ORPHA:73272, frequent); growth delay due to insulin-like growth factor type 1 deficiency (OMIM:608747, 1/1)
- IGF1R: growth delay due to insulin-like growth factor I resistance (OMIM:270450)
- IGF2: Silver-Russell Syndrome 1 (OMIM:180860); Silver-Russell syndrome due to a point mutation (ORPHA:397590, very frequent)
- INPP4A: neurodevelopmental disorder with growth impairment, quadriparesis, and poor or absent speech (OMIM:621354, 2/2)
- INTU: short-rib thoracic dysplasia 20 with polydactyly (OMIM:617925, 1/1)
- IPO8: VISS syndrome (OMIM:619472, 8/21); Loeys-Dietz syndrome (ORPHA:60030, frequent)
- IQSEC2: Severe intellectual disability-progressive postnatal microcephaly-midline stereotypic hand movements syndrome (ORPHA:397933, occasional)
- IRF6: Autosomal dominant popliteal pterygium syndrome (ORPHA:1300, very frequent)
- IRX5: craniofacial dysplasia - osteopenia syndrome (OMIM:611174, 3/5)
- ITGA7: Congenital fiber-type disproportion myopathy (ORPHA:2020, occasional)
- JKAMP: neurodevelopmental disorder with seizures and impaired intellectual and language development (OMIM:621533, 1/1)
- JMJD1C: 22q11.2 deletion syndrome (ORPHA:567, occasional)
- KAT6B: genitopatellar syndrome (OMIM:606170); Genitopatellar syndrome (ORPHA:85201, frequent); blepharophimosis - intellectual disability syndrome, SBBYS type (OMIM:603736); 1 more
- KBTBD13: Childhood-onset nemaline myopathy (ORPHA:171439, occasional)
- KCNH1: Zimmermann-Laband syndrome (ORPHA:3473, occasional)
- KCNJ2 (potassium inwardly rectifying channel subfamily J member 2): Andersen-Tawil syndrome (OMIM:170390, 2/2); Andersen-Tawil syndrome (ORPHA:37553, frequent)
- KCNJ5: Andersen-Tawil syndrome (ORPHA:37553, frequent)
- KCNJ6: Keppen-Lubinsky syndrome (OMIM:614098, 1/3); Keppen-Lubinsky syndrome (ORPHA:435628, very frequent)
- KCNK3: developmental delay with sleep apnea (OMIM:621402, 1/1)
- KCNK4: facial dysmorphism, hypertrichosis, epilepsy, intellectual/developmental delay, and gingival overgrowth syndrome (OMIM:618381, 3/3)
- KCNK9: Birk-Barel syndrome (ORPHA:166108, frequent)
- KCNN3: Zimmermann-Laband syndrome (ORPHA:3473, occasional)
- KDM4B: intellectual developmental disorder, autosomal dominant 65 (OMIM:619320, 1/9)
- KDM5A: El Hayek-Chahrour neurodevelopmental disorder (OMIM:620820, 1/9)
- KDM5C (lysine demethylase 5C): intellectual developmental disorder, X-linked, syndromic, Claes-Jensen type (OMIM:300534, 1/20)
- KDM6A: Kabuki syndrome 1 (OMIM:147920, 8/16); Kabuki syndrome 2 (OMIM:300867, 1/3)
- KDM6B: neurodevelopmental disorder with coarse facies and mild distal skeletal abnormalities (OMIM:618505, 1/1)
- KIAA0586: Joubert syndrome with Jeune asphyxiating thoracic dystrophy (ORPHA:397715, occasional)
- KIAA0753: Orofaciodigital syndrome type 6 (ORPHA:2754, frequent)
- KIDINS220: ventriculomegaly and arthrogryposis (OMIM:619501, 1/3)
- KIF14: lethal fetal cerebrorenogenitourinary agenesis/hypoplasia syndrome (OMIM:616258, 1/2)
- KIF21A: Fetal akinesia deformation sequence (ORPHA:994, very frequent)
- KIF26A: cortical dysplasia, complex, with other brain malformations 11 (OMIM:620156, 1/4)
- KIF7: hydrolethalus syndrome 2 (OMIM:614120, 1/4); Orofaciodigital syndrome type 6 (ORPHA:2754, frequent); Hydrolethalus (ORPHA:2189, very frequent)
- KLHL20 (kelch like family member 20): neurodevelopmental disorder with early-onset seizures, facial dysmorphism, and behavioral abnormalities (OMIM:621390, 5/14)
- KLHL40: Severe congenital nemaline myopathy (ORPHA:171430, occasional)
- KLHL41: Typical nemaline myopathy (ORPHA:171436, occasional); Severe congenital nemaline myopathy (ORPHA:171430, occasional); nemaline myopathy 9 (OMIM:615731, 1/5); 1 more
- KMT2A: Wiedemann-Steiner syndrome (OMIM:605130, 3/5)
- KMT2D: Kabuki syndrome 1 (OMIM:147920, 8/16); choanal atresia-athelia-hypothyroidism-delayed puberty-short stature syndrome (OMIM:620186, 2/9)
- KNL1: microcephaly 4, primary, autosomal recessive (OMIM:604321)
- KRAS: cardiofaciocutaneous syndrome 1 (OMIM:115150); Noonan syndrome (ORPHA:648, very frequent)
- LAGE3: Galloway-Mowat syndrome (ORPHA:2065, occasional); Galloway-Mowat syndrome 2, X-linked (OMIM:301006, 1/3)
- LARGE1 (LARGE xylosyl- and glucuronyltransferase 1): muscular dystrophy-dystroglycanopathy (congenital with brain and eye anomalies), type A1 (OMIM:236670, 1/2)
- LAS1L: Wilson-Turner syndrome (ORPHA:3459, very frequent)
- LBR: Greenberg dysplasia (OMIM:215140, 2/4); Greenberg dysplasia (ORPHA:1426, frequent)
- LEMD2: Marbach-Rustad progeroid syndrome (OMIM:619322, 1/2)
- LEMD3: 12q14 microdeletion syndrome (ORPHA:94063, occasional)
- LETM1: Wolf-Hirschhorn syndrome (OMIM:194190, frequent); Wolf-Hirschhorn syndrome (ORPHA:280, very frequent); neurodegeneration, childhood-onset, with multisystem involvement due to mitochondrial dysfunction (OMIM:620089, 2/18)
- LGI1: developmental and epileptic encephalopathy 121 (OMIM:621475, 1/6)
- LGI4: arthrogryposis multiplex congenita 1, neurogenic, with myelin defect (OMIM:617468, 4/4)
- LIFR (LIF receptor subunit alpha): Stüve-Wiedemann syndrome 1 (OMIM:601559, 5/6)
- LIG4: LIG4 syndrome (ORPHA:99812, frequent)
- LIMK1: Williams syndrome (ORPHA:904, very frequent)
- LMBRD2: developmental delay with variable neurologic and brain abnormalities (OMIM:619694, 2/10)
- LMNA: Autosomal semi-dominant severe lipodystrophic laminopathy (ORPHA:280365, very frequent); Hutchinson-Gilford progeria syndrome (ORPHA:740, very frequent); Restrictive dermopathy (ORPHA:1662, very frequent); 3 more
- LMOD3: Typical nemaline myopathy (ORPHA:171436, occasional); Severe congenital nemaline myopathy (ORPHA:171430, occasional)
- LOXL3 (lysyl oxidase like 3): Autosomal recessive Stickler syndrome (ORPHA:250984, frequent)
- LRP4: Cenani-Lenz syndactyly syndrome (OMIM:212780, 6/12)
- LRPPRC: congenital lactic acidosis, Saguenay-Lac-Saint-Jean type (OMIM:220111, 2/10)
- LRRC32: cleft palate, proliferative retinopathy, and developmental delay (OMIM:619074, 1/3)
- LTBP4: cutis laxa with severe pulmonary, gastrointestinal and urinary anomalies (OMIM:613177, 2/4)
- LZTR1: Noonan syndrome 2 (OMIM:605275, 9/13); Noonan syndrome (ORPHA:648, very frequent)
- MAB21L1: Cerebello-oculo-facio-genital syndrome (ORPHA:495875, occasional)
- MAD1L1: mosaic variegated aneuploidy syndrome 7 with inflammation and tumor predisposition (OMIM:620189, 1/1)
- MAD2L2 (mitotic arrest deficient 2 like 2): Fanconi anemia (ORPHA:84, occasional)
- MADD: neurodevelopmental disorder with dysmorphic facies, impaired speech, and hypotonia (OMIM:619005, 1/9)
- MAFB: Multicentric carpo-tarsal osteolysis with or without nephropathy (ORPHA:2774, very frequent); Duane retraction syndrome (ORPHA:233, occasional); multicentric carpo-tarsal osteolysis with or without nephropathy (OMIM:166300, 1/1)
- MAGEL2: Fetal akinesia deformation sequence (ORPHA:994, very frequent)
- MAN2C1: congenital disorder of deglycosylation 2 (OMIM:619775, 5/6)
- MAP2K1: cardiofaciocutaneous syndrome 1 (OMIM:115150); Noonan syndrome 1 (OMIM:163950)
- MAP2K2: cardiofaciocutaneous syndrome 1 (OMIM:115150)
- MAP3K20: Congenital fiber-type disproportion myopathy (ORPHA:2020, occasional)
- MAP3K7: Frontometaphyseal dysplasia (ORPHA:1826, very frequent)
- MAPK1 (mitogen-activated protein kinase 1): Noonan syndrome 13 (OMIM:619087, 1/7)
- MAPRE2: skin creases, congenital symmetric circumferential, 2 (OMIM:616734); Multiple benign circumferential skin creases on limbs (ORPHA:2505, occasional)
- MARS1: spastic paraplegia 70, autosomal recessive (OMIM:620323, 2/2)
- MAU2: Cornelia de Lange syndrome 7 (OMIM:621570, 1/1); Cornelia de Lange syndrome (ORPHA:199, very frequent)
- MBD5 (methyl-CpG binding domain protein 5): intellectual developmental disorder, autosomal dominant 1 (OMIM:156200)
- MCM5: Meier-Gorlin syndrome 8 (OMIM:617564, 1/1)
- MCTP2: Distal deletion 15q syndrome (ORPHA:1596, frequent)
- MECP2: X-linked intellectual disability-psychosis-macroorchidism syndrome (OMIM:300055)
- MED12: FG syndrome type 1 (ORPHA:93932, frequent); Lujan-Fryns syndrome (ORPHA:776, very frequent); intellectual developmental disorder, X-linked, syndromic, Lujan-Fryns type (OMIM:309520, 5/7); 2 more
- MED16: Guillouet-Gordon syndrome (OMIM:621220, 6/6)
- MEG3: Temple syndrome due to maternal uniparental disomy of chromosome 14 (ORPHA:96184, occasional); Kagami-Ogata syndrome due to paternal uniparental disomy of chromosome 14 (ORPHA:96334, occasional); Temple syndrome due to paternal 14q32.2 hypomethylation (ORPHA:254531, occasional); 1 more
- METTL27: Williams syndrome (ORPHA:904, very frequent)
- MID1: Opitz GBBB syndrome (ORPHA:2745, occasional)
- MIPEP: lethal left ventricular non-compaction-seizures-hypotonia-cataract-developmental delay syndrome (OMIM:617228, 1/4)
- MITF: coloboma, osteopetrosis, microphthalmia, macrocephaly, albinism, and deafness (OMIM:617306, 1/2)
- MKS1: Meckel syndrome (ORPHA:564, frequent); Meckel syndrome, type 1 (OMIM:249000)
- MMP2: multicentric osteolysis, nodulosis, and arthropathy (OMIM:259600)
- MRAS: Noonan syndrome (ORPHA:648, very frequent)
- MSL2: Karayol-Borroto-Haghshenas neurodevelopmental syndrome (OMIM:620985, 2/2)
- MSTO1: mitochondrial myopathy-cerebellar ataxia-pigmentary retinopathy syndrome (OMIM:617675); Mitochondrial myopathy-cerebellar ataxia-pigmentary retinopathy syndrome (ORPHA:502423, frequent)
- MTX2: mandibuloacral dysplasia progeroid syndrome (OMIM:619127, 5/7)
- MUSK: Fetal akinesia deformation sequence (ORPHA:994, very frequent); fetal akinesia deformation sequence 1 (OMIM:208150, 8/13)
- MYBPC1: myopathy, congenital, with tremor (OMIM:618524, 1/7)
- MYCN (MYCN proto-oncogene, bHLH transcription factor): Feingold syndrome type 1 (OMIM:164280, 25/77); Feingold syndrome type 1 (ORPHA:391641, frequent)
- MYH3: Autosomal recessive multiple pterygium syndrome (ORPHA:2990, frequent); Freeman-Sheldon syndrome (OMIM:193700, 1/1); Sheldon-Hall syndrome (ORPHA:1147, frequent)
- MYH8 (myosin heavy chain 8): trismus-pseudocamptodactyly syndrome (OMIM:158300)
- MYL2: Congenital fiber-type disproportion myopathy (ORPHA:2020, occasional)
- MYMK: Carey-Fineman-Ziter syndrome 1 (OMIM:254940, 9/9); Carey-Fineman-Ziter syndrome (ORPHA:1358, very frequent)
- MYMX: Carey-Fineman-Ziter syndrome (ORPHA:1358, very frequent); Carey-Fineman-Ziter syndrome 2 (OMIM:619941, 2/2)
- MYO18B: Klippel-Feil anomaly-myopathy-facial dysmorphism syndrome (OMIM:616549, 1/2)
- MYOD1: Fetal akinesia deformation sequence (ORPHA:994, very frequent)
- MYPN: Childhood-onset nemaline myopathy (ORPHA:171439, occasional)
- NAA10: Ogden syndrome (OMIM:300855, 1/8)
- NALCN: hypotonia, infantile, with psychomotor retardation and characteristic facies 1 (OMIM:615419, 2/2); congenital contractures of the limbs and face, hypotonia, and developmental delay (OMIM:616266, 13/14); Congenital limbs-face contractures-hypotonia-developmental delay syndrome (ORPHA:562528, frequent); 1 more
- NBN: Nijmegen breakage syndrome (OMIM:251260, 11/11)
- NCAPG2: Khan-Khan-Katsanis syndrome (OMIM:618460, 1/2)
- NCF1: Williams syndrome (ORPHA:904, very frequent)
- NDUFB11: Microphthalmia with linear skin defects syndrome (ORPHA:2556, frequent)
- NEB: Typical nemaline myopathy (ORPHA:171436, occasional); Severe congenital nemaline myopathy (ORPHA:171430, occasional); Childhood-onset nemaline myopathy (ORPHA:171439, occasional)
- NECTIN1: Cleft lip/palate-ectodermal dysplasia syndrome (ORPHA:3253, frequent); cleft lip/palate-ectodermal dysplasia syndrome (OMIM:225060, 1/1)
- NEDD4L: periventricular nodular heterotopia 7 (OMIM:617201, 2/7)
- NEK1: Orofaciodigital syndrome type 2 (ORPHA:2751, occasional); orofaciodigital syndrome II (OMIM:252100, frequent)
- NEK9: NEK9-related lethal skeletal dysplasia (OMIM:617022, 3/4)
- NELFA: Wolf-Hirschhorn syndrome (ORPHA:280, very frequent)
- NF1: Neurofibromatosis type 1 due to NF1 mutation or intragenic deletion (ORPHA:363700, occasional)
- NFASC: neurodevelopmental disorder with central and peripheral motor dysfunction (OMIM:618356, 1/1)
- NFIX: 19p13.3 microduplication syndrome (ORPHA:447980, frequent)
- NIN: Seckel syndrome (ORPHA:808, very frequent)
- NIPBL: Cornelia de Lange syndrome 1 (OMIM:122470, 27/46); Cornelia de Lange syndrome (ORPHA:199, very frequent)
- NOTCH2: acroosteolysis dominant type (OMIM:102500, 5/9); Hajdu-Cheney syndrome (ORPHA:955, very frequent)
- NOTCH3: autosomal recessive cerebral arteriopathy with subcortical infarcts and leukoencephalopathy 1 (OMIM:621295, 1/16); lateral meningocele syndrome (OMIM:130720, 6/6); Lateral meningocele syndrome (ORPHA:2789, very frequent)
- NR6A1: oculovertebral syndrome (OMIM:621277, 1/1)
- NRAS: Noonan syndrome (ORPHA:648, very frequent)
- NRCAM: neurodevelopmental disorder with neuromuscular and skeletal abnormalities (OMIM:619833, 3/8)
- NSD1: Weaver syndrome (ORPHA:3447, very frequent)
- NSD2: Rauch-Steindl syndrome (OMIM:619695, 2/2); Wolf-Hirschhorn syndrome (OMIM:194190, frequent); Wolf-Hirschhorn syndrome (ORPHA:280, very frequent)
- NSDHL: CHILD syndrome (OMIM:308050, occasional); CK syndrome (OMIM:300831)
- NSMCE2: Seckel syndrome (ORPHA:808, very frequent); Microcephalic primordial dwarfism-insulin resistance syndrome (ORPHA:436182, very frequent)
- NUP107: Galloway-Mowat syndrome 7 (OMIM:618348, 5/5); Galloway-Mowat syndrome (ORPHA:2065, occasional); nephrotic syndrome, type 11 (OMIM:616730)
- NUP133: Galloway-Mowat syndrome (ORPHA:2065, occasional)
- NUP85: Seckel syndrome (ORPHA:808, very frequent)
- NUP88: Fetal akinesia deformation sequence (ORPHA:994, very frequent); fetal akinesia deformation sequence 4 (OMIM:618393, 3/3)
- NXN: robinow syndrome, autosomal recessive 2 (OMIM:618529, 3/3); Autosomal recessive Robinow syndrome (ORPHA:1507, frequent)
- OCRL: Oculocerebrorenal syndrome of Lowe (ORPHA:534, occasional)
- OFD1: Orofaciodigital syndrome type 1 (ORPHA:2750, occasional); Orofaciodigital syndrome type 6 (ORPHA:2754, frequent)
- ORC1: Meier-Gorlin syndrome 1 (OMIM:224690, 12/14); Ear-patella-short stature syndrome (ORPHA:2554, very frequent)
- ORC4: Ear-patella-short stature syndrome (ORPHA:2554, very frequent); Meier-Gorlin syndrome 2 (OMIM:613800, 12/12)
- ORC6: Ear-patella-short stature syndrome (ORPHA:2554, very frequent); Meier-Gorlin syndrome 3 (OMIM:613803, 13/13)
- OSGEP: Galloway-Mowat syndrome (ORPHA:2065, occasional); Galloway-Mowat syndrome 3 (OMIM:617729)
- OSTM1: autosomal recessive osteopetrosis 5 (OMIM:259720)
- P4HB: Cole-Carpenter syndrome 1 (OMIM:112240, 1/2); Cole-Carpenter syndrome (ORPHA:2050, very frequent)
- PAH: Maternal phenylketonuria syndrome (ORPHA:2209, occasional)
- PAK2: Knobloch syndrome 2 (OMIM:618458, 2/2)
- PALB2: Fanconi anemia (ORPHA:84, occasional)
- PAN2 (poly(A) specific ribonuclease subunit PAN2): developmental delay with variable cardiac and renal congenital anomalies and dysmorphic facies (OMIM:621384, 2/2)
- PAX6: WAGR syndrome (ORPHA:893, frequent)
- PAX7: myopathy, congenital, progressive, with scoliosis (OMIM:618578, 1/5)
- PCNT: Seckel syndrome (ORPHA:808, very frequent)
- PDE4D: PDE4D haploinsufficiency syndrome (ORPHA:439822, occasional)
- PDE6D: Orofaciodigital syndrome type 6 (ORPHA:2754, frequent)
- PDGFRB: acroosteolysis-keloid-like lesions-premature aging syndrome (OMIM:601812, 1/4)
- PEPD: prolidase deficiency (OMIM:170100); Prolidase deficiency (ORPHA:742, frequent)
- PEX1: peroxisome biogenesis disorder 1A (Zellweger) (OMIM:214100, 2/2); Zellweger syndrome (ORPHA:912, frequent)
- PEX10: Zellweger syndrome (ORPHA:912, frequent)
- PEX11B: Zellweger syndrome (ORPHA:912, frequent)
- PEX12: Zellweger syndrome (ORPHA:912, frequent)
- PEX13: Zellweger syndrome (ORPHA:912, frequent)
- PEX14: peroxisome biogenesis disorder 13A (Zellweger) (OMIM:614887, 1/1); Zellweger syndrome (ORPHA:912, frequent)
- PEX16: Zellweger syndrome (ORPHA:912, frequent)
- PEX19: Zellweger syndrome (ORPHA:912, frequent)
- PEX2: peroxisome biogenesis disorder 5A (Zellweger) (OMIM:614866); Zellweger syndrome (ORPHA:912, frequent)
- PEX26 (peroxisomal biogenesis factor 26): Zellweger syndrome (ORPHA:912, frequent)
- PEX3: peroxisome biogenesis disorder 10A (Zellweger) (OMIM:614882); Zellweger syndrome (ORPHA:912, frequent)
- PEX5 (peroxisomal biogenesis factor 5): peroxisome biogenesis disorder 2A (Zellweger) (OMIM:214110); Zellweger syndrome (ORPHA:912, frequent)
- PEX6: Zellweger syndrome (ORPHA:912, frequent)
- PEX7: rhizomelic chondrodysplasia punctata type 1 (OMIM:215100)
- PGAP2: Hyperphosphatasia-intellectual disability syndrome (ORPHA:247262, occasional)
- PGAP3: Hyperphosphatasia-intellectual disability syndrome (ORPHA:247262, occasional)
- PGM1: PGM1-congenital disorder of glycosylation (OMIM:614921, 1/11)
- PHF21A: Potocki-Shaffer syndrome (ORPHA:52022, very frequent)
- PHGDH (phosphoglycerate dehydrogenase): Neu-Laxova syndrome 1 (OMIM:256520, 1/3)
- PHIP: PHIP-related behavioral problems-intellectual disability-obesity-dysmorphic features syndrome (OMIM:617991, 1/3)
- PI4K2A: neurodevelopmental disorder with hyperkinetic movements, seizures, and structural brain abnormalities (OMIM:620732, 2/4)
- PI4KA: polymicrogyria, perisylvian, with cerebellar hypoplasia and arthrogryposis (OMIM:616531, 3/3); Bilateral perisylvian polymicrogyria (ORPHA:98889, occasional); Gastrointestinal Defects and Immunodeficiency Syndrome 2 (OMIM:619708, 3/14)
- PIEZO1: lymphatic malformation 6 (OMIM:616843, 1/10)
- PIEZO2: Gordon syndrome (OMIM:114300, 11/14); Marden-Walker syndrome (OMIM:248700, 1/1); Marden-Walker syndrome (ORPHA:2461, very frequent)
- PIGA: multiple congenital anomalies-hypotonia-seizures syndrome 2 (OMIM:300868)
- PIGB: developmental and epileptic encephalopathy, 80 (OMIM:618580, 3/9)
- PIGF: onychodystrophy, osteodystrophy, impaired intellectual development, and seizures syndrome (OMIM:619356, 1/2)
- PIGG: Wolf-Hirschhorn syndrome (ORPHA:280, very frequent)
- PIGL (phosphatidylinositol glycan anchor biosynthesis class L): Hyperphosphatasia-intellectual disability syndrome (ORPHA:247262, occasional)
- PIGN (phosphatidylinositol glycan anchor biosynthesis class N): multiple congenital anomalies-hypotonia-seizures syndrome 1 (OMIM:614080); Fryns syndrome (ORPHA:2059, very frequent)
- PIGO: Hyperphosphatasia-intellectual disability syndrome (ORPHA:247262, occasional)
- PIGQ: developmental and epileptic encephalopathy, 77 (OMIM:618548, 1/1)
- PIGT: Intellectual disability-seizures-hypophosphatasia-ophthalmic-skeletal anomalies syndrome (ORPHA:369837, occasional)
- PIGV: Hyperphosphatasia-intellectual disability syndrome (ORPHA:247262, occasional)
- PIGW: Hyperphosphatasia-intellectual disability syndrome (ORPHA:247262, occasional)
- PIGY: Hyperphosphatasia-intellectual disability syndrome (ORPHA:247262, occasional)
- PIK3CA (phosphatidylinositol-4,5-bisphosphate 3-kinase catalytic subunit alpha): Cowden syndrome 5 (OMIM:615108)
- PIK3R1 (phosphoinositide-3-kinase regulatory subunit 1): SHORT syndrome (OMIM:269880, 9/9)
- PKDCC (protein kinase domain containing, cytoplasmic): rhizomelic limb shortening with dysmorphic features (OMIM:618821, 1/2)
- PKHD1: Autosomal recessive polycystic kidney disease (ORPHA:731, very rare)
- PLA2G6: neurodegeneration with brain iron accumulation 2A (OMIM:256600)
- PLAA: PLAA-associated neurodevelopmental disorder (ORPHA:521426, frequent); neurodevelopmental disorder with progressive microcephaly, spasticity, and brain anomalies (OMIM:617527, 1/7)
- PLAG1: Silver-Russell syndrome due to a point mutation (ORPHA:397590, very frequent)
- PLAGL1: Paternal uniparental disomy of chromosome 6 syndrome (ORPHA:96191, very frequent)
- PLCB4: auriculocondylar syndrome 2B (OMIM:620458, 4/4); Auriculocondylar syndrome (ORPHA:137888, frequent); auriculocondylar syndrome 2 (OMIM:614669, 22/31)
- PLK4: microcephaly and chorioretinopathy 2 (OMIM:616171, 2/7); Seckel syndrome (ORPHA:808, very frequent)
- PLVAP: diarrhea 10, protein-losing enteropathy type (OMIM:618183, 1/1)
- PLXND1: Moebius syndrome (ORPHA:570, occasional)
- POGZ: intellectual disability-microcephaly-strabismus-behavioral abnormalities syndrome (OMIM:616364, 1/5)
- POLD1: mandibular hypoplasia-deafness-progeroid syndrome (OMIM:615381, 4/4)
- POLE: intrauterine growth retardation, metaphyseal dysplasia, adrenal hypoplasia congenita, genital anomalies, and immunodeficiency (OMIM:618336, 1/15)
- POLR1A: acrofacial dysostosis Cincinnati type (OMIM:616462, 9/21)
- POLR1B: Treacher Collins syndrome 4 (OMIM:618939, 5/6); Treacher-Collins syndrome (ORPHA:861, very frequent)
- POLR1C: Treacher Collins syndrome 3 (OMIM:248390, 3/3); Treacher-Collins syndrome (ORPHA:861, very frequent)
- POLR1D (RNA polymerase I and III subunit D): Treacher Collins syndrome 2 (OMIM:613717, 11/13); Treacher-Collins syndrome (ORPHA:861, very frequent)
- POLR3A (RNA polymerase III subunit A): Wiedemann-Rautenstrauch syndrome (OMIM:264090, 3/3)
- POMGNT1: muscular dystrophy-dystroglycanopathy (congenital with brain and eye anomalies), type A3 (OMIM:253280, 12/12)
- POMT1: muscular dystrophy-dystroglycanopathy (congenital with brain and eye anomalies), type A1 (OMIM:236670, 1/2)
- POMT2: muscular dystrophy-dystroglycanopathy (congenital with brain and eye anomalies), type A1 (OMIM:236670, 1/2)
- PPP1R12A: genitourinary and/or brain malformation syndrome (OMIM:618820, 1/12)
- PPP1R15B: Primary microcephaly-mild intellectual disability-young-onset diabetes syndrome (ORPHA:391408, occasional); microcephaly, short stature, and impaired glucose metabolism 2 (OMIM:616817, occasional)
- PPP2R5C: Houge-Janssens syndrome 4 (OMIM:621185, 1/24)
- PPP3CA: arthrogryposis, cleft palate, craniosynostosis, and impaired intellectual development (OMIM:618265, 2/2); developmental and epileptic encephalopathy 91 (OMIM:617711, 1/6)
- PQBP1: Hamel cerebro-palato-cardiac syndrome (ORPHA:93946, very frequent); Renpenning syndrome (OMIM:309500)
